# posterior intestine epithelium

Organism: Danio rerio
Source: ZFIN single-gene phenotypes, by affected structure or process
Aspect: zebrafish anatomy

Intestinal epithelium which lines the lumen of the posterior intestine.

Genes whose perturbation gives this phenotype (7):
- cyp7a1 (cytochrome P450 family 7 subfamily A member 1): (decreased amount) cyp7a1<rdu84/rdu84>; rdu22Tg ZDB-PUB-210728-13
- ahctf1 (AT-hook containing transcription factor 1): (goblet cell absent) ahctf1<ti262c/ti262c> ZDB-PUB-081105-5; (goblet cell absent) WT + MO1-ahctf1 + MO2-ahctf1 ZDB-PUB-081105-5
- myh11a (myosin, heavy chain 11a, smooth muscle): (morphology) myh11a<m498/m498> (AB) ZDB-PUB-050510-3; (basement membrane morphology) myh11a<m498/m498> (AB) ZDB-PUB-050510-3; (stratification) myh11a<m498/m498> (AB) ZDB-PUB-050510-3; 1 more
- nr1h4 (nuclear receptor subfamily 1, group H, member 4): (decreased amount) nr1h4<rdu81/rdu81>; rdu22Tg ZDB-PUB-210728-13
- cdx1b (caudal type homeobox 1 b): (epithelial cell cuboid) WT + MO2-cdx1b ZDB-PUB-080924-3
- chd8 (chromodomain helicase DNA binding protein 8): (decreased thickness) chd8<sa19827/sa19827> (AB) ZDB-PUB-221115-77
- slc10a2 (solute carrier family 10 member 2): (decreased amount) slc10a2<sa2486/sa2486>; rdu22Tg ZDB-PUB-210728-13

Identifier: ZFA:0005128
Parent terms: is a intestinal epithelium; part of posterior intestine
